BPNT1
Homo sapiens, Enrichr library Enrichr Submissions TF-Gene Coocurrence

Set type: genes that most often occur with a transcription factor in gene lists submitted by users
Resource: http://amp.pharm.mssm.edu/Enrichr

Genes (299):
ABCB1, ABCD3, ACAA2, ACADM, ACADVL, ACAT1, ACLY, ACO1, ACOT7, ACOX1, ACTB, ADD3, ADH5, ADK, AHCY, AHNAK, AK1, AK2, AK3, AKR1A1, ALDH1A1, ALDH3A2, ALDH6A1, ALDH9A1, ALDOA,
ALDOC, ANP32E, ANXA2, ANXA3, ANXA4, ANXA5, ANXA6, ARF4, ASNS, ATIC, ATP1A1, ATP1B1, ATP2A2, ATP5F1A, ATP5F1B, ATP5F1C, ATP6V1A, ATP6V1B2, ATP6V1C1, AURKB, B2M, BCAT1, BDH1, BHLHE40, BSG,
C1QBP, CA2, CACYBP, CAMK2D, CAND1, CAPN2, CAT, CBR1, CCT3, CD44, CD55, CD9, CDK1, CDKN1A, CELSR1, CHEK2, CHORDC1, CISD1, CITED2, CKB, CLIC4, CLTC, CMBL, CPT1A, CSRP1,
CSTB, CTDSP2, CTPS1, CTSB, CTSD, CYB5A, CYB5B, CYCS, DBI, DDAH1, DDOST, DDR2, DHCR24, DLC1, DLD, DNAJA1, DNPEP, DPYSL2, DST, DUSP1, DUSP6, ECH1, EEF2, EGR1, EIF4A2,
ENO1, ENO2, EPHX1, EPRS1, ETFA, EZR, FABP5, FANCA, FASN, FDPS, FKBP1A, FKBP4, FLNB, FN1, FOS, GAPDH, GART, GBE1, GCLM, GDF15, GLO1, GLRX, GLS, GLUL, GOT1,
GPD2, GPI, GSN, GSR, GSTO1, H1-0, H2AZ1, HADH, HAGH, HHAT, HIBCH, HMGCS1, HNRNPA2B1, HNRNPAB, HNRNPU, HOOK1, HOOK2, HOOK3, HSD17B12, HSP90AA1, HSP90AB1, HSP90B1, HSPA4, HSPA4L, HSPA5,
HSPA8, HSPA9, HSPB1, HSPD1, HSPE1, HSPH1, HYOU1, IDH1, IDH2, IDH3A, IDI1, IMPA1, ITM2C, IVNS1ABP, KHSRP, LACTB2, LAP3, LDHA, LDHB, LGALS1, LGALS3, LIMA1, LMNB1, LRIG1, LYPLA1,
MAT2A, MAT2B, MCM2, MCM3, MCM4, MCM6, MDH1, MDH2, MGST3, MRPS12, MRPS7, MTCH2, MTHFD1, MTHFD2, MYO6, NAMPT, NAP1L1, NAPSA, NCOA3, NDRG1, NDUFA5, NDUFS1, NIBAN1, NME1, NPM1,
NPPC, NUCLEOLIN, ODC1, OXR1, P4HB, PAICS, PAPSS2, PARK7, PARP1, PCDHB16, PCNA, PDHA1, PDHB, PDPK1, PEBP1, PFKP, PFN1, PGAM1, PGF, PGK1, PHB1, PHGDH, PIGU, PITRM1, PKM,
PKN1, PLEC, PNP, PNPO, POLR1B, POLR1G, POLR2D, PPA1, PPIA, PPP1CB, PRDX1, PRDX2, PRDX3, PRDX6, PRKCSH, PRNP, PSAP, PSAT1, PSMA7, PSMB2, PTP4A3, PXDN, PYGB, QDPR, RAB1A,
RRM2, RTN4, SDC4, SERBP1, SERPINB8, SET, SFPQ, SFXN1, SGK3, SLC12A2, SLC16A1, SLC25A3, SLC25A4, SLC25A5, SLC29A1, SLC3A2, SLC7A5, SOAT2, SOD2, SORD, SPARC, SPP1, STAT1, STIP1, STMN1,
TAGLN2, TALDO1, TFRC, TINAGL1, TMPO, TPD52, TPI1, TPM3, TRAF3, TUBA4A, TUBB, TUBB4B, TXNIP, TXNRD1, UBE2T, UGDH, UGP2, VIM, VSIG2, WARS1, YWHAB, YWHAE, YWHAG, YWHAZ
